Organism: Rattus norvegicus
Source: Rat Genome Database disease ontology annotations
Evidence codes: ISO sequence orthology

Genes annotated directly (1):
- Hdac6 (histone deacetylase 6): ISO from OMIM; ISO from ClinVar PMID:20181727

Disease: chondrodysplasia with platyspondyly, distinctive brachydactyly, hydrocephaly, and microphthalmia
A syndrome characterized by chondrodysplasia associated with other features including intrauterine growth retardation, hydrocephaly, macrocephaly, frontal bossing, microphthalmia, small low-set ears, and short flat nose that has material basis in heterozygous mutation in the HDAC6 gene on chromosome Xp11.23.
Identifier: DOID:0112106
Synonyms: X-linked dominant chondrodysplasia, Chassaing-Lacombe type; X-linked dominant chondrodysplasia-hydrocephaly-microphthalmia syndrome
Parent terms: is a brachydactyly; is a X-linked chondrodysplasia punctata 2; is a microphthalmia; is a hydrocephalus
